Organism: Mus musculus
Source: DIANA-TarBase v9

Targets supported by HITS-CLIP (6):
- Aff4 (AF4/FMR2 family, member 4)
- Eno1b (enolase 1B, retrotransposed)
- Map3k7 (mitogen-activated protein kinase kinase kinase 7)
- Ormdl3 (ORM1-like 3 (S. cerevisiae))
- Slc36a1 (solute carrier family 36 (proton/amino acid symporter), member 1)
- Taf5 (TATA-box binding protein associated factor 5)

microRNA: mmu-miR-6960-5p
